negative regulation of cargo loading into COPII-coated vesicle
Homo sapiens, Gene Ontology annotations

Any process that stops, prevents or reduces the frequency, rate or extent of cargo loading into a COPII-coated vesicle.

Identifier: GO:1901303
Synonyms: down regulation of cargo loading into COPII vesicle; down regulation of cargo loading into COPII-coated vesicle; down regulation of cargo selection into COPII-coated vesicle; down-regulation of cargo loading into COPII vesicle; down-regulation of cargo loading into COPII-coated vesicle; down-regulation of cargo selection into COPII-coated vesicle
Parent terms: is a negative regulation of intracellular transport; is a regulation of cargo loading into COPII-coated vesicle
Regulates: negatively regulates COPII-coated vesicle cargo loading
Aspect: biological process
Evidence codes: IMP mutant phenotype

Genes annotated directly (1):
- INSIG1 (insulin induced gene 1): involved in, IMP PMID:15899885
